# acute inflammatory response to antigenic stimulus

Organism: Canis lupus familiaris
Source: Gene Ontology annotations
Aspect: biological process
Evidence codes: IBA biological aspect of ancestor; IEA electronic annotation

An acute inflammatory response to an antigenic stimulus. An acute inflammatory response occurs within a matter of minutes or hours, and either resolves within a few days or becomes a chronic inflammatory response.

Genes annotated directly (3):
- CD6 (CD6 molecule): involved in, IEA
- ELANE (elastase, neutrophil expressed): involved in, IEA
- LOC100685620 (alpha-1-acid glycoprotein 1): involved in, IBA

Further genes annotated to more specific terms (3):
FCGR1A FCGR2B LOC478984

Identifier: GO:0002438
Parent terms: is a inflammatory response to antigenic stimulus; is a acute inflammatory response
Child terms with annotated genes: hypersensitivity (3)
